polycystic kidney disease 9
Homo sapiens, Rat Genome Database disease ontology annotations

A susceptibility to polycystic kidney disease characterized by onset of a relatively mild form of slowly progressive renal disease in adulthood. Conferred by heterozygous mutation in the IFT140 gene on chromosome 16p13.

Identifier: DOID:9009330
Synonyms: PKD9
Parent terms: is a autosomal dominant polycystic kidney disease
Evidence codes: IAGP association of genotype and phenotype

Genes annotated directly (1):
- IFT140 (intraflagellar transport 140): IAGP from OMIM; IAGP from ClinVar PMID:16199547; IAGP from ClinVar PMID:22503633; 1 more
